BORCS5 (Homo sapiens): relations recorded in curated interaction databases

BORCS5 interacts with BCAS4 (IntAct/BioGRID) [PMID 26186194, 28514442, 33961781]; BICD1 (BioGRID) [PMID 28718761]; BLOC1S1 (BioGRID) [PMID 33961781]; BLOC1S6 (BioGRID) [PMID 33961781]; BORCS6 (IntAct/BioGRID) [PMID 26186194, 28514442, 33961781]; BORCS7 (BioGRID) [PMID 33961781]; BORCS8 (BioGRID) [PMID 33961781]; BRK1 (BioGRID) [PMID 33961781]; CCDC196 (IntAct/BioGRID) [PMID 32296183]; FAM9C (BioGRID) [PMID 33961781]; FBXO25 (BioGRID) [PMID 20473970]; FGL1 (IntAct/BioGRID) [PMID 26186194, 28514442]; IFITM1 (BioGRID) [PMID 34709727]; IFITM3 (BioGRID) [PMID 34709727]; IKBIP (IntAct/BioGRID) [PMID 28514442]; INSYN1 (BioGRID) [PMID 33961781]; KLF11 (IntAct) [PMID 32814053]; KRT27 (BioGRID) [PMID 33961781]; KXD1 (BioGRID) [PMID 33961781]; LAMP2 (BioGRID) [PMID 34079125]; LAMTOR1 (BioGRID) [PMID 33961781, 34079125]; LAMTOR2 (BioGRID) [PMID 35271311]; LAMTOR3 (BioGRID) [PMID 33961781]; LAMTOR4 (BioGRID) [PMID 33961781]; LAMTOR5 (BioGRID) [PMID 33961781].
BORCS5 interacts with MYPOP (BioGRID) [PMID 33961781]; PIP4P1 (BioGRID) [PMID 35271311]; PUF60 (IntAct/BioGRID/HPRD) [PMID 16189514, 25416956]; RAB7A (BioGRID) [PMID 34432599]; RAB9A (IntAct/BioGRID) [PMID 29568061, 34079125]; STX11 (IntAct/BioGRID) [PMID 28514442, 33961781]; TEX35 (IntAct/BioGRID) [PMID 26186194, 28514442, 33961781]; TNIK (IntAct) [PMID 31413325]; TRAF3IP1 (IntAct) [PMID 31413325]; TRIML2 (IntAct/BioGRID) [PMID 28514442, 33961781]; VRK1 (BioGRID) [PMID 35271311]; WHAMMP3 (BioGRID) [PMID 33961781]; YWHAB (IntAct/BioGRID) [PMID 36931259]; YWHAE (IntAct/BioGRID) [PMID 36931259]; YWHAG (IntAct/BioGRID) [PMID 36931259]; YWHAH (IntAct/BioGRID) [PMID 36931259]; YWHAQ (IntAct/BioGRID) [PMID 36931259]; YWHAZ (IntAct/BioGRID) [PMID 36931259].
BORCS5 is in a complex with BLOC1S1 (IntAct/CORUM) [PMID 14681455, 25898167]; BLOC1S2 (IntAct/CORUM) [PMID 14681455, 25898167]; BORCS6 (IntAct/CORUM) [PMID 14681455, 25898167]; BORCS7 (IntAct/CORUM) [PMID 14681455, 25898167]; BORCS8 (IntAct/CORUM) [PMID 14681455, 25898167]; KXD1 (IntAct/CORUM) [PMID 14681455, 25898167]; SNAPIN (IntAct/CORUM) [PMID 14681455, 25898167].